Signature: Lymphoma_Young07_29genes
Species: Homo sapiens
Database: GeneSigDB
Description: Table 3. Differential mRNA expression in DLBCL with TP53 mutations Only known genes with a P value of  < .0001 are listed in ranked order (P values not shown) from the total of 135 differentially expressed genes at P<.001.*Average of multiple values.
Tissue: Lymphoma
Study organism: Human
Platform: Custom cDNA Array
Source paper: PMID 17881637, Table31

Genes (18):
- ARHGEF1 (Rho guanine nucleotide exchange factor 1)
- ARRB2 (arrestin beta 2)
- BAX (BCL2 associated X, apoptosis regulator)
- BTG1 (BTG anti-proliferation factor 1)
- CABIN1 (calcineurin binding protein 1)
- DDB2 (damage specific DNA binding protein 2)
- FCGRT (Fc gamma receptor and transporter)
- FYB1 (FYN binding protein 1)
- FYN (FYN proto-oncogene, Src family tyrosine kinase)
- GBP2 (guanylate binding protein 2)
- LILRB1 (leukocyte immunoglobulin like receptor B1)
- LSP1 (lymphocyte specific protein 1)
- NSF (N-ethylmaleimide sensitive factor, vesicle fusing ATPase)
- SPAG7 (sperm associated antigen 7)
- TOP3A (DNA topoisomerase III alpha)
- TP53 (tumor protein p53)
- TXNIP (thioredoxin interacting protein)
- XPC (XPC complex subunit, DNA damage recognition and repair factor)
